Organism: Drosophila melanogaster
Source: Gene Ontology annotations
Aspect: biological process
Evidence codes: IMP mutant phenotype

Genes annotated directly (13):
- mir-92a (mir-92a stem loop): involved in, IMP PMID:32737186
- SLC22A (SLC22A family member): involved in, IMP PMID:27146270
- mir-980 (mir-980 stem loop): acts upstream of, IMP PMID:26876166
- Fmr1 (Fragile X messenger ribonucleoprotein 1): involved in, IMP PMID:24344294
- me31B (maternal expression at 31B): involved in, IMP PMID:21795609
- Alk (Anaplastic lymphoma kinase): involved in, IMP PMID:21949657
- Oamb (Octopamine receptor in mushroom bodies): involved in, IMP PMID:23103875; IMP PMID:23345239
- Atx2 (Ataxin-2): involved in, IMP PMID:21795609; IMP PMID:24344294
- rut (rutabaga): involved in, IMP PMID:19193904
- Khc-73 (Kinesin heavy chain 73): involved in, IMP PMID:32737186
- Rdl (Resistant to dieldrin): involved in, IMP PMID:18093529; IMP PMID:19193904
- AGO1 (Argonaute-1): involved in, IMP PMID:21795609
- Dop1R1 (Dopamine 1-like receptor 1): involved in, IMP PMID:19193904

GO term: regulation of olfactory learning
Any process that modulates the rate, frequency, or extent of olfactory learning. Olfactory learning is any process in an organism in which a relatively long-lasting adaptive behavioral change occurs in response to (repeated) exposure to an olfactory cue.
Identifier: GO:0090328
Parent terms: is a regulation of nervous system process; is a regulation of response to stimulus; is a regulation of behavior
Regulates: regulates olfactory learning
